Organism: Gallus gallus
Source: miRDB v6.0
Method: targets predicted by MirTarget, scored from 50 to 100; a score above 80 is most likely real

Predicted targets, score 80 to 90 (24):
ADAP1, CAMSAP1, DHTKD1, GALNT9, GUSB, HES5A, HESX1, HMGB1, HTT, KCNK9, KPNA3, LOC415664, NHSL1, NIPAL2, NSRP1, PDGFRA, RIMS1, RRAD, SAMHD1, SLCO2B1, TBPL1, TMEM120B, TXNDC5, YWHAH

Predicted targets, score 90 to 100 (14):
- ABRAXAS2 (abraxas 2, BRISC complex subunit)
- ANTXR2 (ANTXR cell adhesion molecule 2)
- ATRN (attractin)
- BBS5 (Bardet-Biedl syndrome 5)
- DDX5 (DEAD-box helicase 5)
- FAM78B (family with sequence similarity 78 member B)
- FGD3 (FYVE, RhoGEF and PH domain containing 3)
- MBNL1 (muscleblind like splicing regulator 1)
- NFIL3 (nuclear factor, interleukin 3 regulated)
- SIKE1 (suppressor of IKBKE 1)
- SLC35E4 (solute carrier family 35 member E4)
- SMAD7B (SMAD family member 7B)
- TRIB2 (tribbles pseudokinase 2)
- YIPF5 (Yip1 domain family member 5)

Transcript models since retired from RefSeq, score 80 or more (23):
- XM_015292964
- XM_015290847
- XM_015284687
- XM_015284689
- XM_422361
- XM_418719
- XM_015284688
- XM_419717
- XM_015293411
- XM_015290845
- XM_015284690
- XM_015283899
- XM_015294379
- XM_420402
- XM_015293641
- XM_015292963
- XM_015290852
- XM_015290853
- XM_015285083
- XM_015292214
- XM_015290848
- XM_004937931
- XM_015296536

microRNA: gga-miR-12213-5p
